cellular response to muramyl dipeptide
Gallus gallus, Gene Ontology annotations

Any process that results in a change in state or activity of a cell (in terms of movement, secretion, enzyme production, gene expression, etc.) as a result of a muramyl dipeptide stimulus. Muramyl dipeptide is derived from peptidoglycan.

Identifier: GO:0071225
Parent terms: is a response to muramyl dipeptide; is a cellular response to nitrogen compound; is a cellular response to oxygen-containing compound
Aspect: biological process
Evidence codes: IEA electronic annotation

Genes annotated directly: involved in, IEA (7):
ARHGEF2, CHMP5, IRF5, NOD1, PTPN22, RIPK2, VIM
